Organism: Saccharomyces cerevisiae S288C
Source: Gene Ontology annotations
Aspect: molecular function
Evidence codes: EXP inferred from experiment; IBA biological aspect of ancestor; IDA direct assay; IEA electronic annotation; IMP mutant phenotype

Genes annotated directly (2):
- CWH41 (mannosyl-oligosaccharide glucosidase): enables, IDA PMID:14680956; EXP PMID:23536181; IMP PMID:9363442; IMP PMID:9430631; 2 more
- YMR196W (uncharacterized protein): enables, IEA

GO term: Glc3Man9GlcNAc2 oligosaccharide glucosidase activity
Catalysis of the exohydrolysis of the non-reducing terminal glucose residue in the mannosyl-oligosaccharide Glc(3)Man(9)GlcNAc(2).
Identifier: GO:0004573
Synonyms: mannosyl-oligosaccharide glucosidase (processing A-glucosidase I) activity; trimming glucosidase I
Parent terms: is a alpha-glucosidase activity
